Organism: Saccharomyces cerevisiae S288C
Source: Saccharomyces Genome Database phenotype annotations

Genes whose perturbation gives this phenotype (1):
- VTC4 (Vtc4p): null, classical genetics, cultured in phosphate free media followed by incubation in 0, rate of uptake similar to wild type from 0-5 minutes then negligible after 5 minutes PMID:11102525

Phenotype: chemical compound accumulation: decreased rate (phosphate(3-))
Parent terms: is a chemical compound accumulation: decreased rate
